Organism: Xenopus laevis
Source: Alliance of Genome Resources disease annotations
Evidence codes: IEA electronic annotation

Associated genes (2):
- erf.L (ETS2 repressor factor L homeolog): implicated via orthology, IEA based on ERF (Hsa)
- erf.S (ETS2 repressor factor S homeolog): implicated via orthology, IEA based on ERF (Hsa)

Disease: craniosynostosis 4
A craniosynostosis that has material basis in heterozygous mutation in the ERF gene on chromosome 19q13.
Identifier: DOID:0061012
Synonyms: CRS4
Parent terms: is a autosomal dominant disease; is a craniosynostosis
